# AKT1S1

Organism: Homo sapiens
Source: Harmonizome dataset Pathway Commons Protein-Protein Interactions
Set type: interacting protein
Association: protein-protein associations from low-throughput or high-throughput protein-protein interaction data
Measurement: association by data aggregation

AKT1 substrate 1 (proline-rich). AKT1S1 is a proline-rich substrate of AKT (MIM 164730) that binds 14-3-3 protein (see YWHAH, MIM 113508) when phosphorylated (Kovacina et al., 2003 [PubMed 12524439]).[supplied by OMIM, Mar 2008] (NCBI Entrez Gene Database, 84335)

Genes (560):
RANGAP1, MAPK3, ABR, DNMBP, PLA2G4B, TEC, LGR5, NADK, CENPV, RAB5C, SEPTIN2, IST1, VAPB, RAB7A, CCDC50, SPAG5, CHD3, EIF6, TBC1D4, HDAC4, MAP2K3, STX4, RAN, RAPGEF4, SMAD2,
KLC4, BRAF, ACOT11, AP1M2, TRAPPC3, RRAGB, MAD2L1, EHD4, VPS36, PPP1CA, DIAPH1, SCAMP3, RHOA, RPS6KA5, PRKCI, ERGIC3, CDK18, CAB39, HTT, PLEKHH1, ARL8A, PTPN14, FLOT1, GSK3B, DCAF7,
SNX1, COPB2, VAMP3, CDC42, STAM, REEP1, GAA, CFL1, EIF4E2, CPNE1, KLC2, DOCK1, EXOC7, YWHAE, CADPS2, PITPNA, GOSR2, EIF2B1, KLC1, TXLNA, MVP, VPS26A, PLEKHA5, EIF2D, DNM2,
PRAF2, CEP250, ATP6V1A, NIBAN2, GNAI1, SMC4, EIF2B3, RHOT2, VPS51, TAP2, EIF2B2, TCEA2, RIF1, GOSR1, FNBP1L, PKN2, ARHGEF10L, RRAGA, AKT1, CNN2, ATP6V0C, MYOF, HSPA1B, VPS16, GNAS,
IQGAP2, ZWINT, BET1, PRKAR2A, VPS28, DST, RPTOR, EXOC8, SLC25A6, GOLIM4, PDCD6, MAPKAPK3, CLTA, ZFP36L2, ASPSCR1, SEPTIN10, AIDA, YWHAZ, PRKAB1, WASL, GIGYF2, NRBP1, GRB2, LIMA1, KIF1A,
AFDN, GDI2, SNX5, VPS33A, SNX3, MAPK14, ILKAP, RABAC1, TRIM28, PLEKHA7, CDC42BPB, ERLIN1, CDC25C, VPS33B, STARD5, TRIP11, SEC22B, CHP1, HLA-C, NUDC, RALA, TBC1D1, RRAGC, SQSTM1, TSC1,
PDS5A, CACYBP, CDK4, CDIPT, ANXA1, STAMBPL1, RRAS2, LMO7, RAB21, AGK, COPB1, ARF4, RHEB, VTI1A, NUP50, VAMP7, LSR, SCAMP2, INPP5F, SEC23A, LIN7C, SDF4, GPRC5A, EXOC2, GNAI2,
PARD3, PDS5B, RACK1, EIF2B4, ATG7, EXOC1, RHOT1, EIF2B5, RAB11FIP1, HDAC7, AP2A1, CCND1, LGMN, STX3, SEC61A1, CGN, RAB13, WASF2, KIF5B, STARD10, PIK3C2B, ARHGAP8, ATM, MOSPD2, STX5,
C1QBP, OSBPL10, MAP2K4, RAB11FIP2, WDR62, SIGMAR1, SCP2, ANXA4, EXOC6, ATP6V1C1, STOML2, CDC5L, TM9SF1, CHMP1A, SNX2, PLS1, RAB23, HGS, TRIM24, LAMP1, ATP6V1D, IPCEF1, RAB5A, TAGLN2, PFKFB2,
RAB5B, KIF2A, PLIN3, GOPC, USH1C, TLN1, ZW10, ANXA2, BLOC1S6, PGAM5, MARK2, PPP1R7, GLYR1, MAPK1, KLC3, RAB6A, MAST2, MAPRE1, VPS35, BAZ1A, CNPY3, TFRC, KIF1B, VPS18, ZWILCH,
ULK3, RAF1, KIFC1, LARP1, SMC1A, ELMO3, COG3, KIF23, RAP1A, MLST8, OSBPL3, MAPK8IP3, USP9X, RAB33B, ARL1, BAZ1B, STAT1, PPP4R3A, PLEK2, ANXA3, STXBP2, HSPA8, EDC3, BLOC1S5, CHMP1B,
PLEKHF2, MARK3, TSC2, VIPAS39, CHMP5, CRTC1, STAG1, SNAP23, CLASP2, USE1, RAB18, PHB1, RRAGD, ARL6IP1, ANKRD11, VPS29, ZFYVE1, TOM1, OSBP, MAPK8, VTA1, CHMP2A, FOXO3, SWAP70, PPP1CB,
STEAP3, EXOC4, SYNE2, YWHAG, SIPA1L2, GNAI3, GNA11, TPX2, BAD, RAB19, RAB35, SLC25A33, ATP6V1H, URGCP, SYK, RSF1, CKAP5, STX16, AKT2, CASK, NAPG, VPS4A, RINT1, PLEKHG3, KIF20B,
RAB9A, SPTBN1, COPG1, MTOR, RABL6, RABEP1, RMND1, DYNC1I2, ATP6V1G1, PPP2CA, ARAF, PLA2G4A, ATP6V1B2, SACM1L, ARF1, PI4KB, PSEN1, TAP1, SHB, SCFD1, SEPTIN11, SNF8, SNX4, YWHAQ, DENND4A,
SAR1A, RIMS1, WASHC2A, COPZ1, MAPK7, PAK4, SKP1, UHRF1, PRKDC, DGKK, IQGAP1, PTP4A1, RAB43, SMC2, YWHAH, TXLNG, UCHL3, KIF4A, VAPA, TRRAP, VPS25, SCAMP1, CSNK2A2, RALGPS2, ASAH1,
IQGAP3, DOCK5, EPS8L3, SNPH, RACGAP1, VAMP8, RASSF8, ACTN4, CDK1, MCM2, RAB3GAP1, SCARB2, BCAP29, PLEC, SYNJ2BP, GNB1, ERGIC1, SEL1L, KSR1, BAIAP2, TNFAIP8, DCTN3, ARL2, DYNC1LI2, DGKQ,
SNX13, LRP10, SMC3, UNC93B1, RTN3, EXOC3, FAM114A1, DUSP3, PLD2, RAB2A, ATG5, PLEKHA2, VPS4B, PIN1, PTK2, ADRM1, NSMCE3, CANX, PLD1, RAB14, CISD2, EXOC5, TMED10, FGD4, PTPN1,
AKT3, COG4, RASL11A, AHNAK, TJP1, SEC61B, PRKAG1, PIK3R1, BCCIP, YWHAB, VAV2, SMAD4, CPNE3, MAP3K2, PPP5C, MAST3, TRAPPC4, PPM1A, COPE, DCTN2, TJP2, ANXA9, FAM53C, XPOT, CLTC,
CALR, TLN2, ANKS1A, RAB11B, ATP6V0D1, PRKCD, STX12, RAC1, SEPTIN14, RANBP1, SEPTIN9, DIDO1, EPHA2, EHD1, RAB8A, PDCD4, CTNNB1, ACAP2, VASP, FRMPD3, HCFC1, NRAS, NCAPG, RAP2B, GBF1,
PDCD6IP, SNX14, ERLIN2, FLNB, ARCN1, GOLPH3, HOOK1, DYNC1H1, SPECC1L, XPO7, RANBP17, EPS8, SEC31A, ANXA6, RICTOR, SGK3, BCAP31, ATP6V1E1, USP8, MYH9, JAK1, VPS37B, SNX12, PHB2, AP3D1,
SLC30A9, EPS8L2, SEPTIN7, ARHGAP35, TP53BP2, LRCH4, XPO4, PITPNB, STXBP3, ABLIM1, RABL3, SEPTIN8, TIAM1, SHROOM2, RAB17, MYO7B, ITGB3BP, AP1G1, PDZD11, CDK5, NSF, RAB10, ADAM10, ANXA5, RSU1,
BIN1, ATP6V1C2, CSNK1A1, RBX1, ANXA7, RAB1A, ARAP1, MAPKAP1, SCFD2, ZFPL1, CLASP1, PPP1R9B, CHD4, ANXA11, HSF1, DOCK6, COMMD3, STAT3, CTNND1, RALB, SFT2D3, RAP1GDS1, VAC14, PKP2, KIF1C,
STX18, AP2B1, SRGAP2, EPB41L2, BCAR1, ECSIT, IRS2, STX17, DYRK3, GRIPAP1

Link: http://www.ncbi.nlm.nih.gov/gene/84335
